GO term: photoreceptor cell development
Species: Homo sapiens
Database: Gene Ontology annotations
Description: Development of a photoreceptor, a cell that responds to incident electromagnetic radiation, particularly visible light.
Identifier: GO:0042461
Synonyms: photoreceptor morphogenesis
Parent terms: is a neuron development; part of photoreceptor cell differentiation
Child terms with annotated genes: photoreceptor cell morphogenesis (4); photoreceptor cell outer segment organization (7); eye photoreceptor cell development (17)
Aspect: biological process
Evidence codes: IEA electronic annotation; ISS sequence or structural similarity

Genes annotated directly (4):
- FAM151B (family with sequence similarity 151 member B): involved in, ISS; IEA
- ARL3 (ARF like GTPase 3): involved in, ISS; IEA
- RP1L1 (RP1 like 1): involved in, ISS
- RP1 (RP1 axonemal microtubule associated): involved in, ISS; IEA

Further genes annotated to more specific terms (23):
AHI1 BBS4 CDHR1 CEP290 CFAP418 CRB2 DZANK1 MFSD2A MYO7A NRL OLFM3 PCARE RDH13 RORB RPGR SAMD11 SAMD7 TH THY1 TMEM216 TOPORS TULP1 VEGFA
